Disease: MASA syndrome
Species: Mus musculus
Database: Rat Genome Database disease ontology annotations
Description: A hereditary spastic paraplegia that is characterized by hydrocephalus, spasticity of the lower limbs, adducted thumbs, aphasia, seizures, agenesis of the corpus callosum and intellectual disability in the mild to moderate range.
Identifier: DOID:0060246
Synonyms: adducted thumb with mental retardation; clasped thumb and mental retardation; congenital clasped thumb with mental retardation; Crash syndrome; Gareis-Mason syndrome; hereditary spastic paraplegia 1
Parent terms: is a X-linked recessive disease; is a intellectual disability; is a syndrome; is a hereditary spastic paraplegia
Evidence codes: IAGP association of genotype and phenotype; ISO sequence orthology

Genes annotated directly (3):
- Atn1 (atrophin 1): ISO from ClinVar PMID:25741868
- L1cam (L1 cell adhesion molecule): IAGP from MouseDO; ISO from OMIM; ISO from ClinVar PMID:10469653; 4 more
- Tubb3 (tubulin, beta 3 class III): ISO from ClinVar PMID:25741868
